Organism: Homo sapiens
Source: MSigDB 2026.2.Hs, Human Phenotype Ontology

Members (18):
RPL10, KANSL1, TAF4, FGF3, KDM2B, RAP1B, NHS, MSL2, KAT6A, RNU4-2, WBP4, KCTD1, HMGB3, PBX1, TTI2, SYNGAP1, BCOR, CACNA1G

Set: HP_ANTEVERTED_EARS
Anteverted ears
Exact source: HP:0040080
